Disease: Cole Disease
Species: Homo sapiens
Database: Rat Genome Database disease ontology annotations
Identifier: DOID:9000869
Synonyms: COLED; hypopigmentation-punctate palmoplantar keratoderma syndrome; uttate hypopigmentation and punctate palmoplantar keratoderma with or without ectopic calcification
Parent terms: is a calcinosis; is a palmoplantar keratosis; is a Hypopigmentation
Evidence codes: IAGP association of genotype and phenotype

Genes annotated directly (1):
- ENPP1 (ectonucleotide pyrophosphatase/phosphodiesterase 1): IAGP from ClinVar; IAGP from ClinVar PMID:10480624; IAGP from ClinVar PMID:12881724; 4 more | susceptibility, IAGP from OMIM
